PMC2600644__F4
Homo sapiens, Harmonizome dataset PFOCR Pathway Figure Associations 2023

Pathway schematic of significantly regulated genes in (A) NFKB signalling and (B) MAP kinase signalling (Pathway Figure Optical Character Recognition, )

Study: PMC2600644
Link: https://pfocr.wikipathways.org/figures/PMC2600644__F4.html
Set type: pathway

Genes (52):
ADORA2B ADRB2 CDC42 DUSP1 DUSP5 DUSP8 EDARADD FOS HRAS JUN KRAS MALT1 MAP2K6 MAP3K12 MAP3K14 MAP3K2 MAP3K8 MAP4K1 MAP4K2 MAP4K4 MAPK12 MAPK14 MAPK3 MAPK6 MBIP
MKNK1 NFKB1 NFKBIA NFKBIE NFKBIL1 RAC2 RASGRP1 RASGRP2 REL RELA RELB TICAM1 TLR1 TNFAIP3 TNFRSF10A TNFRSF10B TNFRSF1A TNFRSF8 TNFRSF9 TRADD TRAF1 TRAF3 TRAF3IP2 TRAF4 TRAF5
TRAF6 TRAIP
